Organism: Homo sapiens
Source: Harmonizome dataset PFOCR Pathway Figure Associations 2023
Set type: pathway

Genes (26):
AARS1, ACTB, ANXA1, ANXA2, CASP3, CENPE, DARS1, DDAH1, EEF1A1, ENO1, F2RL1, GARS1, KIF23, KRT10, LMNA, MCM2, MMP17, PCNA, PSMD14, RAD21, RB1, RFC3, SERPINA1, SERPINB3, TOP2A,
YWHAE

Set: PMC3042129__F8
Unified sample preparation protocol for proteomic and genomic profiling of cervical swabs to identify biomarkers for cervical cancer screening (Pathway Figure Optical Character Recognition, )
Study: PMC3042129
Link: https://pfocr.wikipathways.org/figures/PMC3042129__F8.html
